# fcgamma

Organism: Homo sapiens
Source: Harmonizome dataset GeneRIF Biological Term Annotations
Set type: biological term
Association: gene-biological term associations from literature-supported statements describing functions of genes
Measurement: association by literature curation

Genes (23):
TNFSF13B, FCGR2A, CBL, CRP, CYBB, TLR4, TLR9, NCF4, PTPN6, FCGR3B, NCF1, CRK, FCER2, RAC1, F2RL1, F13A1, FCGR1A, FCGR1BP, CD209, CD38, FCGR3A, MAP1LC3A, FCGR2B
